Organism: Homo sapiens
Source: ChEA3 tissue library, brain
Content: genes co-expressed with the factor in samples of this tissue

Co-expressed genes (300):
MYOF, EHD2, CAVIN1, NIBAN2, PLOD2, LGALS1, ITGA5, CD109, CAV1, COL6A3, PDGFRB, TGFBR2, S100A6, TGFB1, TRAM2, FBN1, NID2, COL6A2, FN1, TLN1, CLIC4, COPZ2, MLPH, LAMA4, PIEZO1,
LOXL2, PLP2, MYH9, RTL3, MVP, LOXL1, GNG12, FOXL1, ANXA1, ITGB1, PTGER2, COL6A1, CAPN2, COL7A1, ASPH, IGFBP6, FLNA, CPA4, TCIRG1, ITGA3, LAMC1, TBX18, TAGLN2, MSN, P4HB,
EMP1, FXYD5, THBS1, LAMB1, MMP2, NT5E, VCL, EFEMP2, CSPG4, PLOD1, IQGAP1, CAVIN3, ITGB3, ATL3, S100A3, DDR2, CALU, EHBP1L1, TPM4, TMCO4, OLFML2A, CFH, PCOLCE, ECE1, PLAU,
COL5A2, GREM1, ITGBL1, RHOC, IL1R1, STEAP3, OSMR, HGF, SEC24D, IGFBP7, CCDC80, WDR1, EMP3, ETS1, NRP1, LOX, S100A11, FSTL1, SH2B3, RRBP1, ADAM12, IRAK1, GLIPR1, P4HA2, DCBLD2,
CHPF2, GALNT10, MSC, MYO1C, SEC61A1, WNT5A, THBS2, CRIM1, CAP1, CALR, SLC38A2, COL12A1, COL1A2, SSC5D, TIMP1, S100A16, SRPX, ITGAV, HEXB, IGFBP4, CD151, MBNL1, FAM114A1, GFPT2, HEG1,
MYL9, SGMS2, KDELR3, CEMIP, AHNAK, ACTN4, PKM, KIRREL1, MYLK, TRAM1, MMP14, SLFN5, LASP1, PPIB, TGFBI, ELK3, LTBP2, SHC1, SPARC, CYBRD1, COL1A1, SLC4A2, SPOCD1, ACTN1, FOSL2,
ECM1, ADAM9, BMP1, ADAMTS12, FAM120A, CAV2, APCDD1L, IGFBP1, UCN2, TPM2, PAPSS2, GJD3, CREB3L1, NNMT, ANPEP, NIBAN1, ESYT2, FKBP9, SQOR, ATP13A3, S100A10, ADAMTSL1, TGFB1I1, TNFRSF12A, HDLBP,
CD164, DAB2, SNAI2, COL5A1, ERRFI1, OLFML2B, ITGA1, QSOX1, NQO1, ABI3BP, IL6ST, SERPINE1, TBX2, ZNF469, AC073621.2, MCFD2, FKBP10, PARVA, CXCL12, NID1, SERPINH1, FNDC3B, COL5A3, HOXD11, SERPINA6,
ADAMTS14, AKR1C7P, CYP1B1, FOXC2, WWTR1, LAMB2, FLNC, CRYBG1, RP11-443P15.2, CLMP, AOX1, CPT1A, RP11-350J20.9, SEC23A, SYDE1, ARHGAP29, KRT79, COL4A1, HCG4P7, LHFPL2, ACTR3, SQSTM1, MYO1E, ITPR3, GALNT5,
ZBTB38, ANKRD52, AHNAK2, KANK2, PLOD3, EIF4G1, JPH2, KIFC3, TNFRSF1A, RRAS, AC010091.1, PADI3, SBNO2, CAST, KRTAP1-5, ENG, COL4A2, COL15A1, CPA3, RAB27B, PVR, FRMD6, ARSI, ABCC1, TMED7,
TXNDC5, GRN, TNFRSF10D, PLAUR, FURIN, SLFN11, IL6, ARSJ, TMPRSS15, NOTCH2, FHOD1, CTSL, ZP1, ERAP2, CSF1, ATP8B1, GANAB, GNS, GBE1, VASN, ADM, KCNN4, ESYT1, TIMP2, HIF1A,
NEK7, P3H1, IFI16, TERT, LIMA1, CPD, FLNB, ARHGAP18, AC090094.1, P3H2, ADAMTS2, CD59, PLEC, RCN3, CCN4, SLC20A1, MEDAG, FAM20C, BDKRB2, FOXS1, TWF1, G6PD, SLC16A3, CD163L1, EVC

Transcription factor: AHR (aryl hydrocarbon receptor)
